DAAM1
Homo sapiens, Harmonizome dataset Pathway Commons Protein-Protein Interactions

dishevelled associated activator of morphogenesis 1. Cell motility, adhesion, cytokinesis, and other functions of the cell cortex are mediated by reorganization of the actin cytoskeleton and several formin homology (FH) proteins have been associated with these processes. The protein encoded by this gene contains two FH domains and belongs to a novel FH protein subfamily implicated in cell polarity. A key regulator of cytoskeletal architecture, the small GTPase Rho, is activated during development by Wnt/Fz signaling to control cell polarity and movement. The protein encoded by this gene is thought to function as a scaffolding protein for the Wnt-induced assembly of a disheveled (Dvl)-Rho complex. This protein also promotes the nucleation and elongation of new actin filaments and regulates cell growth through the stabilization of microtubules. Alternative splicing results in multiple transcript variants encoding distinct proteins. [provided by RefSeq, Jul 2012] (NCBI Entrez Gene Database, 23002)

Link: http://www.ncbi.nlm.nih.gov/gene/23002
Set type: interacting protein
Association: protein-protein associations from low-throughput or high-throughput protein-protein interaction data
Measurement: association by data aggregation

Genes (58):
ADAM10, AMBP, ANXA6, ARHGEF11, ARHGEF19, B3GALT4, CBX5, CD19, CD63, CD81, CD9, CMSS1, CRYZ, DIAPH1, DVL1, DVL2, FNBP1, FNBP1L, GALK1, GUCD1, H3-4, H4C6, HLA-A, HLA-DRB1, IGLL1,
IGSF8, ITGA6, ITGB1, KPNA2, KPNA3, KPNA4, LRP2, LUZP2, MAP3K7, MCAM, MME, NOP9, NRF1, PDIA6, PRPF40A, PTGFRN, RBBP4, RHOA, RHOB, RHOC, RHOD, SLC3A2, SLC44A1, SLX9, TAB1,
TAB2, TAB3, TFRC, TRIM28, TRIP10, TSPAN14, TSPAN9, UBC
